Organism: Homo sapiens
Source: Enrichr library DisGeNET
Set type: genes associated with a disease
Resource: https://www.disgenet.org

Genes (196):
CALCA, RIOX2, CCL17, CTNNBL1, ISG20, PLA2G1B, GATA3, IL2, IFNA1, IRF7, STAT6, TLR4, TLR10, MYLK, GSTM1, PTGDR, HPGDS, DCLK3, INPP4A, FCAR, BATF, TLR1, AOAH, CCL2, CCR5,
MYDGF, SERPINB3, GPR135, IL5, CAV1, IL17RB, IL6, RNASE2, IDO1, PHC1, CCL24, MMP9, IL2RA, PLA2G4A, RNASE3, IL12B, RBM45, PRRC2A, IL25, NOD1, CCR2, CCL13, ACAA1, IFNL1, SFTPD,
FYN, CSF2, SELENBP1, CTLA4, FLVCR2, IL3, CHIA, TSLP, TBX21, LTB4R2, FEV, PCDH1, ARG2, STAT3, ATP5F1A, PHF11, TLR9, PTGDR2, CCHCR1, TBXA2R, CHML, SDF4, ACF, IL9, CD14,
ARG1, LTC4S, TFF2, CCL11, WDR36, FOXP3, IFNG, CD28, CCL7, OPN3, NPSR1, IFNA13, PDIA3, CXCL8, CD4, NOD2, TAP1, CYP2J2, PLA2G4C, HLA-C, IL18, ORM1, IRF1, TGFBR3, TLR6,
CCR4, CRLF2, CETN1, LPAR2, FCER2, EGLN3, YWHAZ, S100A12, VEGFA, ADAM33, IL13, ITGB4, NFKBIA, PIM2, SCGB1A1, HMGB1, HNMT, MS4A2, IL4R, SPINK5, TNC, CCR3, IL1RN, IL21, FLG,
MYB, IFNGR1, AGXT, TGFB2, GSTP1, TNFRSF9, ADRB2, CCL5, ITGAM, AICDA, PTPN22, BDNF, VDR, TLR2, EGLN2, ROM1, SHBG, CCL18, MCC, CCL26, IRF4, NOS3, CCR1, HRH1, LTA,
NAT2, CHI3L1, CHIT1, NUFIP2, PDE4A, LIPG, PLB1, C3, KNG1, SEMA4A, PDE4B, TGFB1, IL16, IL18R1, PTAFR, ORMDL3, PTGDS, HSPA4, STAT4, GSTT1, TNF, IL1B, SERPINA3, CYSLTR2, IL33,
IFNGR2, COPD, IL4, IGHE, ALOX5, IL9R, IL17A, PPARG, HIF1A, LAT, IL10, KAT5, CPLANE1, MBL2, ELN, CD34, PTPRE, MTOR, SCGB3A2, HLA-DRB1, SERPINE1

Gene set: Allergic asthma
